amelanotic melanoma
Homo sapiens, Harmonizome dataset DISEASES Text-mining Gene-Disease Association Evidence Scores

Set type: disease
Association: gene-disease associations from automated text-mining of biomedical literature
Measurement: association by text-mining

Genes (70):
- TYR (tyrosinase)
- MLANA (melan-A)
- TOX2 (TOX high mobility group box family member 2)
- LOX (lysyl oxidase)
- KIR2DL4 (killer cell immunoglobulin like receptor, two Ig domains and long cytoplasmic tail 4)
- CCT4 (chaperonin containing TCP1 subunit 4)
- CTNNA2 (catenin alpha 2)
- HPD (4-hydroxyphenylpyruvate dioxygenase)
- SPTLC1 (serine palmitoyltransferase long chain base subunit 1)
- CTSB (cathepsin B)
- ENGASE (endo-beta-N-acetylglucosaminidase)
- KRT84 (keratin 84)
- POU3F2 (POU class 3 homeobox 2)
- PRDX5 (peroxiredoxin 5)
- PTK2 (protein tyrosine kinase 2)
- DCT (dopachrome tautomerase)
- RAET1E (retinoic acid early transcript 1E)
- MC1R (melanocortin 1 receptor)
- LAMP1 (lysosome associated membrane protein 1)
- VCL (vinculin)
- CHMP2A (charged multivesicular body protein 2A)
- ITGA2B (integrin subunit alpha 2b)
- CSTA (cystatin A)
- CTSH (cathepsin H)
- RIPK4 (receptor interacting serine/threonine kinase 4)
- S100A2 (S100 calcium binding protein A2)
- ZNF77 (zinc finger protein 77)
- ENO2 (enolase 2)
- TFPI2 (tissue factor pathway inhibitor 2)
- FN1 (fibronectin 1)
- RNASE1 (ribonuclease A family member 1, pancreatic)
- PTPRC (protein tyrosine phosphatase receptor type C)
- ICAM2 (intercellular adhesion molecule 2)
- OCA2 (OCA2 melanosomal transmembrane protein)
- S100A6 (S100 calcium binding protein A6)
- APOLD1 (apolipoprotein L domain containing 1)
- PNMT (phenylethanolamine N-methyltransferase)
- TXN (thioredoxin)
- TYRP1 (tyrosinase related protein 1)
- GUSB (glucuronidase beta)
- SCARB2 (scavenger receptor class B member 2)
- MDH2 (malate dehydrogenase 2)
- WAPL (WAPL cohesin release factor)
- CD36 (CD36 molecule (CD36 blood group))
- COMT (catechol-O-methyltransferase)
- MDH1 (malate dehydrogenase 1)
- SDF4 (stromal cell derived factor 4)
- ITGA5 (integrin subunit alpha 5)
- FECH (ferrochelatase)
- SCARB1 (scavenger receptor class B member 1)
- GNA15 (G protein subunit alpha 15)
- IFNA1 (interferon alpha 1)
- RRM1 (ribonucleotide reductase catalytic subunit M1)
- LGALS7 (galectin 7)
- GNA11 (G protein subunit alpha 11)
- CTSL (cathepsin L)
- CS (citrate synthase)
- DDC (dopa decarboxylase)
- PFKM (phosphofructokinase, muscle)
- PDLIM7 (PDZ and LIM domain 7)
- MITF (melanocyte inducing transcription factor)
- PMEL (premelanosome protein)
- GPI (glucose-6-phosphate isomerase)
- HPRT1 (hypoxanthine phosphoribosyltransferase 1)
- TYRO3 (TYRO3 protein tyrosine kinase)
- MX1 (MX dynamin like GTPase 1)
- KIT (KIT proto-oncogene, receptor tyrosine kinase)
- ANXA5 (annexin A5)
- HMGA2 (high mobility group AT-hook 2)
- LCAT (lecithin-cholesterol acyltransferase)
